Phenotype: haltere pedicel
Species: Drosophila melanogaster
Database: FlyBase phenotype annotations (phenotypic class, or the anatomical structure affected)
Description: Middle segment of the haltere.
Identifier: FBbt:00004785
Parent terms: is a appendage segment; part of haltere
Child terms with annotated genes: dorsal pedicellar campaniform sensillum (1)

Genes whose perturbation gives this phenotype (2):
- ash1 (absent, small, or homeotic discs 1): ash1<R1288A> (adult stage) PMID:29158494
- ash2 (absent, small, or homeotic discs 2): ash2<6> PMID:8555105

Further genes annotated to more specific terms (1):
- MED19 (Mediator complex subunit 19)
